Organism: Homo sapiens
Source: Enrichr library HuBMAP ASCTplusB augmented 2022
Set type: marker genes of a cell type
Resource: https://hubmapconsortium.github.io/ccf-asct-reporter/

Genes (103):
A1CF ACOT12 ACSM2A ACSM2B AFM AGXT AGXT2 ALDH1L1 ALDH6A1 ALDH8A1 ALDOB ANKS4B AP000322.53 AQP2 ASPA ATP6V0D2 ATP6V1B1 AZGP1P1 BSND CALB1 CH507-396I9.3 CLCNKA CLCNKB CLNK CUBN
CYP2B6 CYP4A11 CYP4F3 DAO DIO1 DMGDH DMRT2 DNASE1L3 DPYS ENPP6 ERICH4 F11 FAM151A FOXI1 G6PC1 GCGR GGT6 GLYAT GP2 HAO2 HEPACAM2 HNF4A HPD HRG INSRR
KCNH6 KCNJ1 KCNJ10 KNG1 MIOX MUC15 NHERF4 NOX4 PAH PBLD PCK1 PIK3C2G PIPOX PKLR PTGER3 RHBG RHCG RNF152 RP11-690G19.4 SCNN1G SLC12A1 SLC12A3 SLC13A1 SLC13A2 SLC13A3
SLC22A12 SLC22A2 SLC22A6 SLC22A7 SLC22A8 SLC26A4 SLC34A1 SLC36A2 SLC39A5 SLC47A2 SLC4A1 SLC4A9 SLC5A10 SLC5A12 SLC5A2 SLC60A1 SLC6A19 SLC7A9 SLC8A1 TMEM174 TMEM213 TMEM52B TRPM3 TRPM6 UMOD
UPB1 UPP2 XPNPEP2

Gene list: Connecting Tubule Intercalated Cell Type B - Kidney
